Gene set: PMC10183018-41598 2023 34467 MOESM2 ESM.xlsx-H Sapiens dN-dS 1-Unnamed 2
Species: Homo sapiens
Database: Enrichr library Rummagene signatures
Study: PMC10183018
Set type: gene sets mined from supplementary tables of open-access papers
Resource: https://rummagene.com/

Labelled down (1507):
AADACL3, AASDH, ABCA13, ABCA5, ABCA6, ABCA9, ABCB10, ABCB5, ABCC10, ABCC12, ABCC2, ABI3BP, ABLIM1, ABO, ACOT11, ACOT4, ACSM5, ADAM17, ADAM19, ADAM30, ADAM32, ADAM7, ADAMTS18, ADAMTS4, ADAMTS8,
ADAMTSL3, ADCYAP1, ADGB, ADGRE2, ADGRE5, ADGRF3, ADGRV1, ADH1A, ADH1B, ADH1C, AGBL4, AGL, AGMO, AGXT2, AHNAK, AHNAK2, AHRR, AKAP12, AKAP13, AKNA, AKNAD1, AKR1C1, AKR1C2, AKR1C3, AKR1C4,
AKR7A2, AKR7A3, AKR7L, ALDH1B1, ALDH3B2, ALG10, ALG10B, ALK, ALMS1, ALPG, ALPI, ALPK1, ALPK2, ALPK3, ALPP, AMBRA1, ANKDD1A, ANKDD1B, ANKK1, ANKMY1, ANKRD12, ANKRD24, ANKRD26, ANKRD31, ANKRD53,
ANKRD60, ANKRD65, ANO2, ANO5, ANXA9, AP5B1, APIP, APOB, APOBEC3B, APOBEC3D, APOBEC3F, APOBEC3G, APOBEC3H, APOL1, APOL2, APOL3, APOL4, ARHGAP25, ARHGAP45, ARHGAP8, ARHGEF11, ARHGEF15, ARHGEF19, ARHGEF28, ARHGEF37,
ARHGEF40, ARL5C, ARMC9, ARMCX4, ARSA, ARSG, ARVCF, ASB10, ASB15, ASB18, ASCC3, ASIC4, ASPG, ASTL, ASXL1, ATAD5, ATG2A, ATG2B, ATL2, ATM, ATOH8, ATP10A, ATP10B, ATP10D, ATP13A5,
ATP2C2, ATP7B, ATP8B4, ATP9B, ATR, ATXN7, AXDND1, B3GAT2, B3GNT4, BANK1, BARD1, BBOF1, BDP1, BICDL2, BLTP2, BLTP3A, BLTP3B, BNIP2, BNIP5, BOD1L1, BPI, BPIFB4, BPIFB6, BRAT1, BRCA1,
BRD8, BRME1, BRWD1, BST1, BTBD8, BTN1A1, BUD13, C1QTNF6, C1QTNF9, C1QTNF9B, C2CD3, C4BPA, C5AR1, C6, C8A, CA6, CACHD1, CALML5, CAMKK2, CAND2, CAPN13, CAPN8, CAPN9, CARD14, CASP7,
CASR, CATSPERD, CATSPERT, CCDC110, CCDC137, CCDC170, CCDC175, CCDC18, CCDC27, CCDC40, CCDC57, CCDC61, CCDC66, CCDC7, CCDC70, CCDC74A, CCDC74B, CCDC8, CCDC88B, CCDC93, CCP110, CD109, CD180, CD200R1, CD200R1L,
CD207, CD248, CD300E, CD5, CD6, CD99, CDCA2, CDH4, CDHR3, CDK18, CDKL1, CEACAM1, CEACAM18, CEACAM20, CEACAM21, CEACAM5, CEACAM6, CEACAM7, CELA2A, CELA2B, CELSR1, CENPF, CENPU, CEP126, CEP164,
CEP192, CEP295, CEP44, CEP68, CEP72, CERS3, CFAP206, CFAP221, CFAP251, CFAP299, CFAP44, CFAP46, CFAP54, CFAP61, CFAP65, CFAP74, CFAP99, CFH, CHADL, CHAT, CHCT1, CHFR, CHGB, CHL1, CHRNA2,
CILP, CITED4, CKAP2L, CLCA1, CLCNKA, CLCNKB, CLEC10A, CLHC1, CLMN, CLSTN1, CMTR2, CMYA5, CNDP1, CNGB3, CNPPD1, CNTN3, CNTNAP3, CNTNAP3B, CNTNAP3C, CNTRL, COG5, COL12A1, COL14A1, COL15A1, COL20A1,
COL24A1, COL27A1, COL28A1, COL4A4, COL5A3, COL6A5, COL9A1, COL9A3, CPLX1, CPNE1, CR1, CR1L, CR2, CRACD, CRACR2A, CRACR2B, CRB2, CRYBG2, CSF3R, CSMD3, CSN3, CTBP2, CTCFL, CTSB, CUBN,
CWC22, CYFIP1, CYP3A43, CYP3A5, CYP4V2, D2HGDH, DACT1, DACT2, DBN1, DBX2, DCAF4, DCAF4L1, DCAF4L2, DCAF8L1, DCAF8L2, DCBLD1, DCHS2, DCLK2, DCLRE1C, DCST1, DCSTAMP, DDX11, DDX11L8, DDX12P, DDX20,
DDX51, DDX55, DENND2A, DENND4C, DENND5B, DEPTOR, DGKG, DHDH, DIPK1C, DISP2, DISP3, DLAT, DMD, DMKN, DNAAF1, DNAAF5, DNAAF8, DNAH10, DNAH11, DNAH12, DNAH14, DNAH7, DNAI3, DNHD1, DOCK7,
DOT1L, DPF3, DPP4, DPY19L2, DPY19L2P1, DPY19L2P2, DPYD, DRC1, DRC3, DRC7, DST, DTHD1, DUOX1, DUSP5, DUSP6, DYNC2I1, E2F7, ECT2L, EEF1D, EEF2K, EFCAB12, EFCAB3, EFCAB5, EFCAB6, EFHB,
EFL1, EGF, EHBP1L1, EIF4G1, ELP1, ELP2, EMILIN2, EML2, EML4, ENPEP, ENPP5, EPAS1, EPB41L2, EPB41L4A, EPG5, EPPK1, EPX, ERAP1, ERICH3, ERICH6, ESCO1, ESPL1, ETAA1, ETS2, ETV3L,
EVC, EXOC3L1, EXOC3L4, F13A1, FAAP100, FAAP24, FAM114A1, FAM120B, FAM124B, FAM13A, FAM149A, FAM181B, FAM186A, FAM187B, FAM217A, FAM220A, FAM220BP, FANCA, FARP2, FASTKD1, FAT1, FBXO30, FBXO34, FBXW10, FBXW10B,
FBXW8, FCGR2A, FCN1, FCN2, FCRL3, FCRL5, FCRL6, FEZ2, FGD5, FGFR4, FGGY, FHAD1, FHL5, FHOD3, FIZ1, FKBP15, FLNA, FLT4, FMN1, FMO3, FN1, FNDC7, FNIP1, FOCAD, FOXD1,
FOXQ1, FOXRED2, FRA10AC1, FREM2, FREM3, FRMPD2, FRMPD2B, FSCB, FSIP2, FTCD, FTSJ3, FUCA2, FUT8, FXYD5, FYB2, FYCO1, GANC, GARIN1A, GARIN1B, GBE1, GBGT1, GCFC2, GDPGP1, GEMIN4, GEN1,
GFM1, GIPC3, GLI3, GLT1D1, GLTPD2, GLYATL3, GNG12, GOLGB1, GOLM1, GP1BA, GP6, GPATCH1, GPLD1, GPR179, GPR35, GPRIN2, GREB1, GRHL3, GRK4, GSDMA, GSTP1, GTF2IRD2, GTF2IRD2B, GUCY2D, GZMB,
GZMH, H1-1, HAO2, HAS1, HCAR2, HCAR3, HCRTR1, HEATR3, HEATR5A, HELB, HELQ, HELZ, HEMK2, HEXA, HEXIM2, HGFAC, HHIPL2, HIVEP1, HIVEP3, HJURP, HK3, HKDC1, HLA-DQA1, HLA-DQA2, HLA-DQB1,
HLA-DQB2, HLX, HMCN2, HNF1A, HNF4G, HPS1, HPS4, HR, HRG, HRNR, HS3ST6, HSD17B4, HSF5, HSPA1L, HTR3B, HYDIN, IBSP, IBTK, ICAM5, ICE1, ICOSLG, IDH1, IDO2, IER5, IFIT2,
IFITM2, IFITM3, IFNLR1, IFT172, IFT54, IFT88, IGF2R, IGFBP3, IGFN1, IGHMBP2, IGSF10, IGSF3, IGSF5, IL12RB1, IL17RD, IL31RA, IL33R, IL36R, IL38, IL4R, IL7R, IQCB1, IQCE, IQCN, IQGAP2,
IQGAP3, IQSEC1, IQSEC3, IRAG1, IREB2, ITGAE, ITGAM, ITIH1, ITIH3, ITIH4, ITIH5, ITPRID2, ITSN2, IYD, KCNA7, KCNG4, KCNJ12, KCNJ18, KCNK15, KCP, KCTD18, KDM6B, KIAA0319, KIAA0408, KIAA0586,
KIAA0753, KIAA0825, KIAA1549, KIAA1614, KIF16B, KIF20B, KIF24, KIF2B, KIF7, KLC3, KLF14, KLHDC4, KLHDC7A, KLHDC7B, KLHL38, KLRC1, KLRC4, KLRG2, KNL1, KNOP1, KREMEN1, KRI1, KRT13, KRT18, KRT27,
KRT28, KRT32, KRT36, KRT39, KRT4, KRT40, KRT6A, KRT6B, KRT6C, KRT71, KRT72, KRT74, KRT77, KRT78, KRT79, KRTAP10-1, KRTAP10-10, KRTAP10-11, KRTAP10-12, KRTAP10-2, KRTAP10-3, KRTAP10-4, KRTAP10-5, KRTAP10-6, KRTAP10-8,
KRTAP10-9, KRTAP4-11, KRTAP7-1, KRTAP9-2, KRTAP9-3, KRTAP9-4, KRTAP9-6, KRTAP9-7, KRTAP9-8, KRTAP9-9, KXD1, LAIR1, LAIR2, LAMA5, LBP, LCE1B, LCE1C, LCE1E, LCE1F, LDHAL6A, LDHAL6B, LGALS3, LILRA1, LILRA2, LILRA3,
LILRA4, LILRA6, LILRB1, LILRB2, LILRB5, LIMCH1, LIPI, LLGL2, LMOD3, LMTK1, LMTK2, LPIN1, LRCH3, LRCOL1, LRIG1, LRIT3, LRR1, LRRC36, LRRC37A, LRRC37A2, LRRC37A3, LRRC37B, LRRCC1, LRRIQ1, LRRN2,
LRTM3, LTN1, LY75, LY75-CD302, LY9, LYAR, LYPD5, LYSMD4, MALRD1, MAMDC4, MAML1, MAN2B2, MAP2K3, MAP3K15, MAP7, MAP7D1, MAP9, MAPK12, MAPT, MARK3, MAST4, MATN4, MAVS, MCM10, MCPH1,
MCUB, MCUR1, MDC1, MEAK7, MECOM, MEGF11, MEGF6, MEIOB, MELK, MEP1A, MERTK, MESP1, METRNL, METTL22, METTL27, METTL2A, METTL2B, MFRP, MFSD6L, MIB2, MICA, MICAL2, MICAL3, MICB, MIPEP,
MKI67, MKKS, MLF1, MLH3, MLPH, MMAB, MMP17, MMP20, MMP27, MMS19, MMS22L, MMUT, MNDA, MOB3B, MOB3C, MOCOS, MORC1, MPDZ, MRGPRX2, MRGPRX3, MRGPRX4, MRNIP, MRO, MROH2A, MROH2B,
MROH5, MROH8, MRPL14, MRPL37, MRPL45, MSGN1, MST1R, MTCL2, MTG2, MTHFSD, MTIF2, MTMR2, MTMR6, MTTP, MUC16, MUC17, MUC19, MUC20, MUC21, MUC3A, MUC3B, MUC4, MUC5AC, MUC5B, MUCL3,
MXRA7, MYCBPAP, MYH15, MYH4, MYO10, MYO18B, MYO19, MYO3A, MYOF, MYOM3, MYOZ3, MYPN, MYSM1, NAAA, NAALAD2, NAALADL2, NACA, NAPSA, NAT1, NAT2, NCOR2, NCR1, NDUFAF1, NEB, NEBL,
NECAB2, NEDD4, NEIL3, NEMP2, NES, NFATC4, NFIC, NHSL3, NIBAN3, NINL, NKX1-2, NLRP14, NLRX1, NMUR2, NOBOX, NOL8, NOM1, NOP9, NPAS2, NPC1, NPSR1, NPVF, NRAP, NRK, NSD1,
NSMAF, NSUN7, NTRK1, NTSR2, NUDT18, NUGGC, NUP153, NUP210, NUP214, NUTM1, NUTM2A, NUTM2B, NUTM2D, NUTM2E, NUTM2F, NUTM2G, NWD1, NXPE2, NXPE4, OBP2A, OBP2B, OBSCN, OC90, ODAD1, OPN4,
OR10A4, OR10A6, OR10G2, OR10G4, OR10G8, OR10G9, OR10H3, OR10H4, OR10K2, OR10Q1, OR10T2, OR10X1, OR11G2, OR11H6, OR11L1, OR12D3, OR13D1, OR13F1, OR13G1, OR14C36, OR1A1, OR1A2, OR1B1, OR1D2, OR1D4,
OR1D5, OR1I1, OR1N1, OR2A1, OR2A25, OR2A42, OR2A5, OR2C1, OR2F1, OR2F2, OR2J1, OR2J2, OR2J3, OR2K2, OR2T12, OR2T2, OR2T33, OR2T35, OR2T6, OR2T8, OR4A5, OR4A8, OR4B1, OR4C16, OR4E2,
OR4K1, OR4K15, OR4L1, OR51B2, OR51G1, OR51I1, OR51I2, OR51M1, OR51Q1, OR51V1, OR52E2, OR52E4, OR52E6, OR52E8, OR52H1, OR52J3, OR52K1, OR52K2, OR52M1, OR52N2, OR52N5, OR52R1, OR52W1, OR5AU1, OR5B2,
OR5B3, OR5D18, OR5H1, OR5H15, OR5H2, OR5H8, OR5L1, OR5L2, OR5W2, OR6C70, OR6C74, OR6K3, OR6K6, OR6N1, OR7A2P, OR7C1, OR7C2, OR8B2, OR8B3, OR8D4, OR8U1, OR8U9, OR9G1, OR9K2, OSGIN1,
OTOG, OTOGL, OTOP1, OTOP3, OVGP1, OXNAD1, P2RX7, PADI4, PAICS, PALM2AKAP2, PALM3, PANK4, PAPLN, PARL, PARP10, PARP14, PARP4, PCDH15, PCDHA2, PCDHA5, PCDHA9, PCDHB4, PCDHGA6, PCLO, PCNT,
PCNX2, PCNX3, PCSK5, PDCD11, PDE11A, PDE4A, PDE4DIP, PDE5A, PDILT, PDLIM5, PECR, PFAS, PGLYRP2, PGLYRP3, PGLYRP4, PIGG, PIK3AP1, PITRM1, PKD1L1, PKD1L2, PKD1L3, PKHD1L1, PKMYT1, PLA2G4A, PLA2G4C,
PLA2G4D, PLB1, PLEK, PLEKHG4, PLEKHH1, PLIN4, PLK5, PLXDC2, PLXNB3, PMS2, PNLIPRP1, PNLIPRP2, PNPLA1, PNPLA7, POLQ, POLR1A, POM121L12, POM121L2, POU5F1, POU5F1B, PPDPF, PPP1R15A, PPP1R15B, PPP1R26, PPP2R3A,
PRAG1, PRCP, PRDM16, PRKDC, PRMT3, PROSER3, PRR14, PRR14L, PRRC2A, PRRC2B, PRSS12, PRSS55, PRSS56, PRUNE2, PRX, PSD3, PSG1, PSG3, PSG4, PSG6, PSG7, PSG8, PSG9, PSMD13, PTCHD3,
PTPN13, PTPRG, PTPRH, PTPRQ, PTPRT, PTX4, PUM3, PXK, PXN, PYHIN1, PYROXD2, QRFPR, QRICH2, QRSL1, QSER1, QTMAN, R3HCC1, RAB11FIP1, RAB17, RAD21L1, RADIL, RAI1, RANBP2, RBM19, RBM20,
REPIN1, RESF1, RESP18, RFPL1, RFPL2, RFPL3, RFPL4A, RFPL4AL1, RGMA, RHBG, RIBC2, RIF1, RIGI, RIOX2, RIPOR2, RIPOR3, RNASEL, RNF17, RNF186, RNF207, RNF213, RNF225, RNF39, ROR2, RP1,
RP1L1, RPAP1, RPGRIP1, RPGRIP1L, RPP21, RPTN, RRBP1, RREB1, RSL1D1, RTKN2, RTN1, RTP4, RTTN, SACK1B, SACK1E, SAG, SASS6, SBK2, SBSPON, SCARF1, SCGB1C1, SCGB1C2, SCIN, SCNN1A, SDC3,
SEC14L3, SEC16B, SELP, SEMA5B, SENP6, SERPINA1, SERPINA9, SERPINB10, SERPINB11, SERPINB12, SERPINB8, SERPINI2, SETD2, SETMAR, SETX, SEZ6, SEZ6L, SFI1, SFTPA1, SFTPA2, SFTPB, SFTPD, SGIP1, SH2D4B, SHC2,
SHOC1, SHROOM3, SIAE, SIK1, SIPA1L3, SIRPA, SIRPB1, SIRPG, SKIC3, SLC12A8, SLC14A2, SLC15A2, SLC15A3, SLC15A5, SLC18B1, SLC22A1, SLC22A14, SLC25A51, SLC25A52, SLC28A1, SLC29A3, SLC35G3, SLC35G4, SLC35G5, SLC35G6,
SLC38A10, SLC38A8, SLC41A3, SLC52A1, SLC52A2, SLC5A11, SLC5A9, SLC67A2, SLC6A20, SLC7A14, SLC9C1, SLCO1B1, SLCO1B3, SLCO1B7, SLCO6A1, SLFN11, SLFN13, SLFN14, SLX4, SLX4IP, SMC5, SMG6, SMTNL1, SMYD4, SNF8,
SNTG2, SNW1, SNX19, SON, SORBS2, SORBS3, SOX30, SP110, SP140, SP140L, SP5, SPATA16, SPATA20, SPATA22, SPATA31E1, SPATA7, SPATS1, SPDL1, SPEF2, SPHK1, SPHKAP, SPINT3, SPON2, SPOUT1, SPRR4,
SPTBN5, SRGN, SRMS, SRSF4, SSC5D, SSPN, SSX1, SSX2, SSX2B, SSX3, SSX4, SSX4B, SSX5, SSX6P, SSX7, SSX8P, SSX9P, STAB2, STARD9, STEAP1, STEAP1B, STEAP2, STIL, STING1, STK11IP,
STK31, STK33, STK36, STMN1, SULT6B1, SUSD5, SVEP1, SWT1, SYCE1, SYCE1L, SYNE1, SYNE2, SYNPO2, SYNPO2L, SYT16, SYT8, SYTL1, SZT2, TACC2, TAF1B, TAMM41, TAP2, TARM1, TARS3, TAS1R2,
TAS2R16, TAS2R42, TASOR, TASOR2, TATDN2, TBATA, TBC1D1, TBC1D2, TBC1D32, TBC1D4, TBX4, TCF19, TCF25, TCHP, TEDC1, TEKT1, TEKT4, TELO2, TESPA1, TET1, TET2, TEX15, TEX55, TG, TGM3,
TGM4, TGOLN2, THADA, THEM4, THEM5, THNSL1, THSD1, TIAM2, TICRR, TIMCC, TIMELESS, TIMMDC1, TIMP1, TLN1, TMC5, TMC7, TMEM119, TMEM156, TMEM171, TMEM177, TMEM221, TMEM232, TMEM260, TMEM270, TMEM44,
TMPPE, TMPRSS15, TMPRSS3, TMPRSS4, TNFRSF17, TNFRSF8, TNN, TOGARAM2, TOP1MT, TOR1AIP1, TOX3, TPO, TPSAB1, TPSB2, TRDN, TREML2, TRIM15, TRIM50, TRIM65, TRIM66, TRIM7, TRIOBP, TRMT9B, TRPA1, TRPM8,
TSEN54, TSGA10IP, TSPAN10, TSPAN18, TTBK1, TTC21A, TTC22, TTC24, TTC27, TTC7A, TTF2, TTLL2, TTLL5, TTLL6, TTN, TTYH2, TUSC1, TXLNB, TXNDC11, TXNRD3, TYW3, UBA1, UBAP2, UBD, UBE2I,
UGGT2, ULK4, UMOD, UMODL1, UNC93A, UPK3B, USHBP1, USP24, USP35, USP37, USP45, UTP14A, UTP14C, UTP25, VAV3, VAX2, VPS11, VPS13C, VSIG10L, VWA5B1, VWA7, VWC2, VWDE, WDFY4, WDR17,
WDR27, WDR35, WDR46, WDR72, WDR87, WDSUB1, WHAMM, WHRN, WNK4, WWC2, XAF1, XIRP1, XRCC1, XRN1, YDJC, YEATS2, YTHDC2, ZAN, ZAR1, ZBBX, ZBP1, ZBTB40, ZBTB42, ZBTB49, ZC3H3,
ZC3HAV1, ZDHHC11, ZDHHC11B, ZFHX3, ZFPM2, ZFYVE16, ZKSCAN3, ZKSCAN4, ZNF107, ZNF117, ZNF143, ZNF180, ZNF208, ZNF221, ZNF235, ZNF239, ZNF267, ZNF284, ZNF335, ZNF429, ZNF490, ZNF518B, ZNF541, ZNF595, ZNF598,
ZNF608, ZNF638, ZNF646, ZNF648, ZNF667, ZNF668, ZNF683, ZNF708, ZNF716, ZNF718, ZNF726, ZNF728, ZNF729, ZNF732, ZNF777, ZNF804A, ZNF804B, ZNF836, ZNF839, ZNF841, ZNF853, ZNF880, ZNF90, ZNF91, ZNF99,
ZNFX1, ZP3, ZPLD1, ZSCAN12, ZSWIM3, ZSWIM4, ZXDC
